# L-isoleucine transaminase activity

Organism: Homo sapiens
Source: miEAA, miRPathDB GO Molecular function mature

microRNAs (1):
hsa-miR-92b-3p
